Organism: Homo sapiens
Source: Harmonizome dataset Pathway Commons Protein-Protein Interactions
Set type: interacting protein
Association: protein-protein associations from low-throughput or high-throughput protein-protein interaction data
Measurement: association by data aggregation

Genes (123):
- ADGRB3 (adhesion G protein-coupled receptor B3)
- ADGRL3 (adhesion G protein-coupled receptor L3)
- AMOT (angiomotin)
- APLP1 (amyloid beta precursor like protein 1)
- ATAD3B (ATPase family AAA domain containing 3B)
- BUB3 (BUB3 mitotic checkpoint protein)
- CAD (carbamoyl-phosphate synthetase 2, aspartate transcarbamylase, and dihydroorotase)
- CDC27 (cell division cycle 27)
- CDYL (chromodomain Y like)
- CEP126 (centrosomal protein 126)
- CLTC (clathrin heavy chain)
- CLU (clusterin)
- COPS6 (COP9 signalosome subunit 6)
- CRMP1 (collapsin response mediator protein 1)
- CS (citrate synthase)
- DDB1 (damage specific DNA binding protein 1)
- DHRS7 (dehydrogenase/reductase 7)
- DHX36 (DEAH-box helicase 36)
- DNER (delta/notch like EGF repeat containing)
- EEF1A1 (eukaryotic translation elongation factor 1 alpha 1)
- EEF1G (eukaryotic translation elongation factor 1 gamma)
- EHMT2 (euchromatic histone lysine methyltransferase 2)
- EIF4B (eukaryotic translation initiation factor 4B)
- ERCC8 (ERCC excision repair 8, CSA ubiquitin ligase complex subunit)
- ERG28 (ergosterol biosynthesis 28 homolog)
- FANCA (FA complementation group A)
- FARSA (phenylalanyl-tRNA synthetase subunit alpha)
- FBXO45 (F-box protein 45)
- FLNA (filamin A)
- GIGYF2 (GRB10 interacting GYF protein 2)
- GTSE1 (G2 and S-phase expressed 1)
- HAP1 (huntingtin associated protein 1)
- HMGB1 (high mobility group box 1)
- HNRNPUL1 (heterogeneous nuclear ribonucleoprotein U like 1)
- HSPA1B (heat shock protein family A (Hsp70) member 1B)
- IVNS1ABP (influenza virus NS1A binding protein)
- KAT5 (lysine acetyltransferase 5)
- KBTBD7 (kelch repeat and BTB domain containing 7)
- KCTD6 (potassium channel tetramerization domain containing 6)
- KEAP1 (kelch like ECH associated protein 1)
- KIAA0930 (KIAA0930)
- KIF21A (kinesin family member 21A)
- KRT10 (keratin 10)
- LRIF1 (ligand dependent nuclear receptor interacting factor 1)
- MAPKAP1 (MAPK associated protein 1)
- MID2 (midline 2)
- MLST8 (MTOR associated protein MLST8)
- MPHOSPH9 (M-phase phosphoprotein 9)
- MRE11 (MRE11 double strand break repair nuclease)
- MTOR (mechanistic target of rapamycin kinase)
- MYCBP2 (MYC binding protein 2)
- MYO6 (myosin VI)
- MZF1 (myeloid zinc finger 1)
- NET1 (neuroepithelial cell transforming 1)
- NTPCR (nucleoside-triphosphatase, cancer-related)
- NUCLEOLIN (nucleolin multifunctional protein)
- NUP153 (nucleoporin 153)
- OR8B2 (olfactory receptor family 8 subfamily B member 2)
- OSBPL10 (oxysterol binding protein like 10)
- OSBPL9 (oxysterol binding protein like 9)
- OTUD1 (OTU deubiquitinase 1)
- PGAM5 (PGAM family member 5, mitochondrial serine/threonine protein phosphatase)
- PKN2 (protein kinase N2)
- POLR1A (RNA polymerase I subunit A)
- POLR1B (RNA polymerase I subunit B)
- POLR1C (RNA polymerase I and III subunit C)
- POLR2E (RNA polymerase II, I and III subunit E)
- PPP1CC (protein phosphatase 1 catalytic subunit gamma)
- PRR5 (proline rich 5)
- PSMA2 (proteasome 20S subunit alpha 2)
- PTMS (parathymosin)
- R3HDM1 (R3H domain containing 1)
- RAD50 (RAD50 double strand break repair protein)
- RAE1 (ribonucleic acid export 1)
- RBM48 (RNA binding motif protein 48)
- RICTOR (RPTOR independent companion of MTOR complex 2)
- RIF1 (replication timing regulatory factor 1)
- RLF (RLF zinc finger)
- RPL13 (ribosomal protein L13)
- RPL37 (ribosomal protein L37)
- RPS18 (ribosomal protein S18)
- RPS3A (ribosomal protein S3A)
- RPS9 (ribosomal protein S9)
- SCAND1 (SCAN domain containing 1)
- SEC61A1 (SEC61 translocon subunit alpha 1)
- SEC62 (SEC62 preprotein translocation factor)
- SETDB1 (SET domain bifurcated histone lysine methyltransferase 1)
- SIPA1L1 (signal induced proliferation associated 1 like 1)
- SLC4A1AP (solute carrier family 4 member 1 adaptor protein)
- SMARCAD1 (SNF2 related chromatin remodeling ATPase with DExD box 1)
- SOX2 (SRY-box transcription factor 2)
- SPRYD3 (SPRY domain containing 3)
- SSX2IP (SSX family member 2 interacting protein)
- SUMO1 (small ubiquitin like modifier 1)
- SUMO2 (small ubiquitin like modifier 2)
- TCEAL1 (transcription elongation factor A like 1)
- TCEAL2 (transcription elongation factor A like 2)
- TCEAL4 (transcription elongation factor A like 4)
- TIA1 (TIA1 cytotoxic granule associated RNA binding protein)
- TP53 (tumor protein p53)
- TRIM25 (tripartite motif containing 25)
- TRIP12 (thyroid hormone receptor interactor 12)
- TUBA1A (tubulin alpha 1a)
- TUBB (tubulin beta class I)
- UBC (ubiquitin C)
- UBXN4 (UBX domain protein 4)
- UNC119 (unc-119 lipid binding chaperone)
- USP11 (ubiquitin specific peptidase 11)
- USP4 (ubiquitin specific peptidase 4)
- USP7 (ubiquitin specific peptidase 7)
- UTP14A (UTP14A small subunit processome component)
- WIZ (WIZ zinc finger)
- XIAP (X-linked inhibitor of apoptosis)
- YJU2B (YJU2 splicing factor homolog B)
- YY1 (YY1 transcription factor)
- ZBTB16 (zinc finger and BTB domain containing 16)
- ZKSCAN8 (zinc finger with KRAB and SCAN domains 8)
- ZNF165 (zinc finger protein 165)
- ZNF174 (zinc finger protein 174)
- ZNF446 (zinc finger protein 446)
- ZNF638 (zinc finger protein 638)
- ZNHIT3 (zinc finger HIT-type containing 3)
- ZSCAN32 (zinc finger and SCAN domain containing 32)

Set: ZNF24
zinc finger protein 24.  (NCBI Entrez Gene Database, 7572)
Link: http://www.ncbi.nlm.nih.gov/gene/7572
